Hypoplastic labia majora
Homo sapiens, Human Phenotype Ontology gene annotations

Undergrowth of the outer labia.

Identifier: HP:0000059
Synonyms: Hypoplasia of labia majora; Small labia majora; Underdeveloped vaginal lips
Parent terms: is a Labial hypoplasia; is a Abnormal labia majora morphology

Genes with this phenotype in their diseases (39):
- B3GLCT (beta 3-glucosyltransferase): Peters plus syndrome (OMIM:261540)
- BRD4 (bromodomain containing 4): Cornelia de Lange syndrome (ORPHA:199, frequent)
- CDC45 (cell division cycle 45): Ear-patella-short stature syndrome (ORPHA:2554, frequent)
- CDC6 (cell division cycle 6): Ear-patella-short stature syndrome (ORPHA:2554, frequent)
- CDT1 (chromatin licensing and DNA replication factor 1): Ear-patella-short stature syndrome (ORPHA:2554, frequent)
- CTCF (CCCTC-binding factor): CTCF-related neurodevelopmental disorder (ORPHA:363611, occasional)
- DONSON (DNA replication fork stabilization factor DONSON): Meier-Gorlin syndrome 10 (OMIM:621528, 1/1)
- DVL1 (dishevelled segment polarity protein 1): Autosomal dominant Robinow syndrome (ORPHA:3107, frequent); autosomal dominant Robinow syndrome 1 (OMIM:180700)
- DVL3 (dishevelled segment polarity protein 3): Autosomal dominant Robinow syndrome (ORPHA:3107, frequent)
- ECEL1 (endothelin converting enzyme like 1): distal arthrogryposis type 5D (OMIM:615065, occasional)
- ESR2 (estrogen receptor 2): ovarian dysgenesis 8 (OMIM:618187, 1/1)
- FGFR2 (fibroblast growth factor receptor 2): Antley-Bixler syndrome without genital anomalies or disordered steroidogenesis (OMIM:207410); Beare-Stevenson cutis gyrata syndrome (OMIM:123790, 1/1)
- FIG4 (FIG4 phosphoinositide 5-phosphatase): Yunis-Varon syndrome (ORPHA:3472, occasional)
- FZD2 (frizzled class receptor 2): Autosomal dominant Robinow syndrome (ORPHA:3107, frequent)
- GAD1 (glutamate decarboxylase 1): developmental and epileptic encephalopathy 89 (OMIM:619124, 1/5)
- GMNN (geminin DNA replication inhibitor): Ear-patella-short stature syndrome (ORPHA:2554, frequent); Meier-Gorlin syndrome 6 (OMIM:616835)
- HDAC8 (histone deacetylase 8): Cornelia de Lange syndrome (ORPHA:199, frequent)
- IRF6 (interferon regulatory factor 6): Autosomal dominant popliteal pterygium syndrome (ORPHA:1300, frequent); autosomal dominant popliteal pterygium syndrome (OMIM:119500, 1/2)
- MAU2 (MAU2 sister chromatid cohesion factor): Cornelia de Lange syndrome (ORPHA:199, frequent)
- NIPBL (NIPBL cohesin loading factor): Cornelia de Lange syndrome (ORPHA:199, frequent); Cornelia de Lange syndrome 1 (OMIM:122470, 1/11)
- ORC1 (origin recognition complex subunit 1): Meier-Gorlin syndrome 1 (OMIM:224690); Ear-patella-short stature syndrome (ORPHA:2554, frequent)
- ORC4 (origin recognition complex subunit 4): Ear-patella-short stature syndrome (ORPHA:2554, frequent); Meier-Gorlin syndrome 2 (OMIM:613800)
- ORC6 (origin recognition complex subunit 6): Ear-patella-short stature syndrome (ORPHA:2554, frequent)
- POR (cytochrome p450 oxidoreductase): Antley-Bixler syndrome without genital anomalies or disordered steroidogenesis (OMIM:207410)
- PPP2R3C (protein phosphatase 2 regulatory subunit B''gamma): gonadal dysgenesis, dysmorphic facies, retinal dystrophy, and myopathy (OMIM:618419, 4/4)
- RAB3GAP2 (RAB3 GTPase activating non-catalytic protein subunit 2): Warburg micro syndrome 2 (OMIM:614225)
- RAD21 (RAD21 cohesin complex component): Cornelia de Lange syndrome (ORPHA:199, frequent)
- RIPK4 (receptor interacting serine/threonine kinase 4): Bartsocas-Papas syndrome 1 (OMIM:263650, 3/3)
- ROR2 (ROR family WNT receptor 2): autosomal recessive Robinow syndrome (OMIM:268310, 2/11)
- SETBP1 (SET binding protein 1): Schinzel-Giedion midface retraction syndrome (OMIM:269150)
- SLC25A24 (solute carrier family 25 member 24): Fontaine progeroid syndrome (OMIM:612289)
- SMC1A (structural maintenance of chromosomes 1A): Cornelia de Lange syndrome (ORPHA:199, frequent)
- SMC3 (structural maintenance of chromosomes 3): Cornelia de Lange syndrome (ORPHA:199, frequent)
- SMCHD1 (structural maintenance of chromosomes flexible hinge domain containing 1): arhinia, choanal atresia, and microphthalmia (OMIM:603457, occasional)
- TP63 (tumor protein p63): Rapp-Hodgkin syndrome (OMIM:129400)
- TWIST2 (twist family bHLH transcription factor 2): Barber-Say syndrome (OMIM:209885, 1/9); ablepharon macrostomia syndrome (OMIM:200110, 4/5)
- UBE3B (ubiquitin protein ligase E3B): oculocerebrofacial syndrome, Kaufman type (OMIM:244450)
- VAC14 (VAC14 component of PIKFYVE complex): Yunis-Varon syndrome (ORPHA:3472, occasional)
- WNT5A (Wnt family member 5A): Autosomal dominant Robinow syndrome (ORPHA:3107, frequent); autosomal dominant Robinow syndrome 1 (OMIM:180700)
